Organism: Caenorhabditis elegans
Source: WormBase phenotype annotations

Genes whose perturbation gives this phenotype (2):
- msh-5 (MutS protein homolog 5): (allele) WBPaper00032296
- spo-11 (DNA topoisomerase (ATP-hydrolyzing);Meiotic recombination protein spo-11): (allele) WBPaper00032296

Phenotype: break induced focus formation variant
Variations in the generation of foci that mark crossover recombination events, compared to control. These foci mark the boundary of asymmetric synaptonemal complex disassembly.
Identifier: WBPhenotype:0001377
Parent terms: is a DNA damage induced focus formation variant; is a cell ionizing radiation response variant
